Organism: Mus musculus
Source: Mouse Genome Informatics, Mammalian Phenotype annotations of single-gene genotypes

Genes whose perturbation gives this phenotype (6):
- Cog6 (component of oligomeric golgi complex 6): Cog6<tm1a(EUCOMM)Wtsi>/Cog6<tm1a(EUCOMM)Wtsi>
- Cxcr2 (C-X-C motif chemokine receptor 2): Cxcr2<tm1a(EUCOMM)Wtsi>/Cxcr2<tm1a(EUCOMM)Wtsi>
- Dph6 (diphthamine biosynthesis 6): Dph6<tm1a(KOMP)Wtsi>/Dph6<tm1a(KOMP)Wtsi>
- Prkab1 (protein kinase, AMP-activated, beta 1 non-catalytic subunit): Prkab1<tm1b(KOMP)Wtsi>/Prkab1<tm1b(KOMP)Wtsi>
- Rwdd1 (RWD domain containing 1): Rwdd1<tm1b(KOMP)Wtsi>/Rwdd1<tm1b(KOMP)Wtsi>
- Sik3 (SIK family kinase 3): Sik3<tm1a(EUCOMM)Hmgu>/Sik3<tm1a(EUCOMM)Hmgu>

Phenotype: increased memory-marker gamma-delta T cell number
increase in the number of memory-marker gamma-delta T cells with a CD44+ CD62L- phenotype
Identifier: MP:0013418
Parent terms: is a increased gamma-delta T cell number; is a abnormal memory-marker gamma-delta T cell number
